temporary
Homo sapiens, Harmonizome dataset GeneRIF Biological Term Annotations

Set type: biological term
Association: gene-biological term associations from literature-supported statements describing functions of genes
Measurement: association by literature curation

Genes (17):
ADAMTS13, AMELX, APOA1, CASP3, ERVK-7, GSTM1, GSTP1, GSTT1, IGF1, IL6, KCND2, MAPK14, NOS3, PROM1, RAC1, RASSF7, VWF
